Structure: anterior superior medial protocerebrum
Species: Drosophila melanogaster
Database: Alliance of Genome Resources curated wild-type expression
Description: Region of the superior medial protocerebrum anterior to the fan-shaped body.
Identifier: FBbt:00040062
Synonyms: anterior SMP; ASMP
Parent terms: is a synaptic neuropil subdomain; part of superior medial protocerebrum

Genes expressed here (2):
- Octbeta2R (Octopamine beta2 receptor): (adult stage, in situ reporter) PMID:32060912
- Dh31 (Diuretic hormone 31): (adult stage, in situ reporter) PMID:25455031
